Organism: Homo sapiens
Source: Human Phenotype Ontology gene annotations

Genes with this phenotype in their diseases (236):
- ABCA3: interstitial lung disease due to ABCA3 deficiency (OMIM:610921)
- ABCC9: Hereditary atrial fibrillation (ORPHA:334, frequent)
- ABCG5: Homozygous familial hypercholesterolemia (ORPHA:391665, frequent)
- ABCG8: Homozygous familial hypercholesterolemia (ORPHA:391665, frequent)
- ACTC1: hypertrophic cardiomyopathy 11 (OMIM:612098, 6/23); Atrial septal defect, ostium secundum type (ORPHA:99103, occasional)
- ACVRL1: telangiectasia, hereditary hemorrhagic, type 2 (OMIM:600376)
- AGR2: respiratory infections, recurrent, and failure to thrive with or without diarrhea (OMIM:620233, 1/13)
- ALAS2: X-linked sideroblastic anemia (ORPHA:75563, occasional)
- ALG8: Isolated polycystic liver disease (ORPHA:2924, occasional)
- ANG: Amyotrophic lateral sclerosis (ORPHA:803, frequent)
- ANXA11 (annexin A11): Amyotrophic lateral sclerosis (ORPHA:803, frequent)
- APOA1: (OMIM:620657, 1/1)
- APOB (apolipoprotein B): Homozygous familial hypercholesterolemia (ORPHA:391665, frequent)
- ARX: developmental and epileptic encephalopathy, 1 (OMIM:308350)
- ATRX: Alpha-thalassemia-myelodysplastic syndrome (ORPHA:231401, frequent)
- ATXN2: Amyotrophic lateral sclerosis (ORPHA:803, frequent)
- BANF1: Nestor-Guillermo progeria syndrome (OMIM:614008, 1/2)
- BAP1: Pleural mesothelioma (ORPHA:50251, frequent)
- BMPR2: pulmonary hypertension, primary, 1 (OMIM:178600, frequent)
- BRCA2 (BRCA2 DNA repair associated): Nephroblastoma (ORPHA:654, very rare)
- BTNL2: sarcoidosis, susceptibility to, 2 (OMIM:612387); Sarcoidosis (ORPHA:797, frequent)
- CAPNS1: primary pulmonary hypertension 6 (OMIM:620777, 5/5)
- CASR (calcium sensing receptor): neonatal severe primary hyperparathyroidism (OMIM:239200)
- CAV1: pulmonary hypertension, primary, 3 (OMIM:615343); Diffuse cutaneous systemic sclerosis (ORPHA:220393, very frequent)
- CCN2: Diffuse cutaneous systemic sclerosis (ORPHA:220393, very frequent)
- CCNF: Amyotrophic lateral sclerosis (ORPHA:803, frequent)
- CCR6: Diffuse cutaneous systemic sclerosis (ORPHA:220393, very frequent)
- CDC45: Ear-patella-short stature syndrome (ORPHA:2554, frequent)
- CDC6: Ear-patella-short stature syndrome (ORPHA:2554, frequent)
- CDT1 (chromatin licensing and DNA replication factor 1): Ear-patella-short stature syndrome (ORPHA:2554, frequent)
- CFAP410: Amyotrophic lateral sclerosis (ORPHA:803, frequent)
- CFTR: Idiopathic bronchiectasis (ORPHA:60033, frequent)
- CHCHD10: Amyotrophic lateral sclerosis (ORPHA:803, frequent)
- CHMP2B: Amyotrophic lateral sclerosis (ORPHA:803, frequent)
- CITED2: Atrial septal defect, sinus venosus type (ORPHA:99105, occasional); Atrial septal defect, ostium secundum type (ORPHA:99103, occasional)
- COL1A2: Cardiac-valvular Ehlers-Danlos syndrome (ORPHA:230851, occasional)
- COL4A5: X-linked Alport syndrome-diffuse leiomyomatosis (ORPHA:1018, occasional)
- COL4A6: X-linked Alport syndrome-diffuse leiomyomatosis (ORPHA:1018, occasional)
- COPA: autoimmune interstitial lung disease-arthritis syndrome (OMIM:616414, 1/9)
- COX7B: Microphthalmia with linear skin defects syndrome (ORPHA:2556, occasional)
- CRLF1: Cold-induced sweating syndrome 1 (OMIM:272430)
- CSF2RB: surfactant metabolism dysfunction, pulmonary, 5 (OMIM:614370, 1/1)
- CSPP1 (centrosome and spindle pole associated protein 1): Joubert syndrome 21 (OMIM:615636)
- CTR9: Nephroblastoma (ORPHA:654, very rare)
- DAO: Amyotrophic lateral sclerosis (ORPHA:803, frequent)
- DBH: Dopamine beta-hydroxylase deficiency (ORPHA:230, occasional)
- DCTN1: Amyotrophic lateral sclerosis (ORPHA:803, frequent)
- DIS3L2: Nephroblastoma (ORPHA:654, very rare)
- DNA2: mitochondrial DNA deletion syndrome with progressive myopathy (OMIM:615156, 1/4)
- DNAJB4: congenital myopathy 21 with early respiratory failure (OMIM:620326, 4/4)
- DNAJB6: autosomal dominant limb-girdle muscular dystrophy type 1D (DNAJB6) (OMIM:603511, occasional)
- DNASE1L3: Hypocomplementemic urticarial vasculitis (ORPHA:36412, frequent)
- DSC2 (desmocollin 2): arrhythmogenic right ventricular dysplasia 11 (OMIM:610476, 1/7)
- DSG2: dilated cardiomyopathy 1BB (OMIM:612877, 1/1)
- EIF2AK4: pulmonary venoocclusive disease 2 (OMIM:234810, 4/4); Pulmonary capillary hemangiomatosis (ORPHA:199241, frequent)
- ELN: Supravalvular aortic stenosis (ORPHA:3193, frequent); cutis laxa, autosomal dominant 1 (OMIM:123700, 1/3)
- EMD: dilated cardiomyopathy 3C (OMIM:301163, 1/1)
- ENG: telangiectasia, hereditary hemorrhagic, type 1 (OMIM:187300, 20/20)
- EPOR: Primary familial and congenital erythrocytosis (ORPHA:90042, very frequent)
- ERBB4: Amyotrophic lateral sclerosis (ORPHA:803, frequent)
- FAM20C: Osteosclerotic bone dysplasia (ORPHA:1832, frequent)
- FBP1: Fructose-1,6-bisphosphatase deficiency (ORPHA:348, occasional); fructose-1,6-bisphosphatase deficiency (OMIM:229700)
- FDX2 (ferredoxin 2): mitochondrial myopathy, episodic, with optic atrophy and reversible leukoencephalopathy (OMIM:251900, 1/1)
- FIG4: Amyotrophic lateral sclerosis (ORPHA:803, frequent)
- FLNA: FLNA-related X-linked myxomatous valvular dysplasia (ORPHA:555877, very rare)
- FLNC: Familial isolated restrictive cardiomyopathy (ORPHA:75249, occasional)
- FUS: Amyotrophic lateral sclerosis (ORPHA:803, frequent)
- FZR1: developmental and epileptic encephalopathy 109 (OMIM:620145, 1/1)
- GAA: glycogen storage disease II (OMIM:232300, 1/1)
- GATA4: Hereditary atrial fibrillation (ORPHA:334, frequent); Atrial septal defect, ostium secundum type (ORPHA:99103, occasional)
- GATA5: Hereditary atrial fibrillation (ORPHA:334, frequent)
- GATA6: Hereditary atrial fibrillation (ORPHA:334, frequent); Atrial septal defect, ostium secundum type (ORPHA:99103, occasional)
- GBA1: Gaucher disease type 2 (ORPHA:77260, frequent); Gaucher disease type I (OMIM:230800)
- GJA5 (gap junction protein alpha 5): Hereditary atrial fibrillation (ORPHA:334, frequent)
- GLA: Fabry disease (ORPHA:324, occasional)
- GLE1: Amyotrophic lateral sclerosis (ORPHA:803, frequent)
- GLT8D1: Amyotrophic lateral sclerosis (ORPHA:803, frequent)
- GMNN: Ear-patella-short stature syndrome (ORPHA:2554, frequent)
- GNAS: Pseudohypoparathyroidism type 1A (ORPHA:79443, occasional); Pseudohypoparathyroidism type 1C (ORPHA:79444, occasional); Pseudohypoparathyroidism type 1B (ORPHA:94089, occasional)
- GPC3: Nephroblastoma (ORPHA:654, very rare)
- H19: Nephroblastoma (ORPHA:654, very rare)
- HBB: Beta-thalassemia major (ORPHA:231214, frequent); Unstable beta globin chain variant disease (ORPHA:231226, occasional)
- HCCS: Microphthalmia with linear skin defects syndrome (ORPHA:2556, occasional)
- HLA-B: Stevens-Johnson syndrome (ORPHA:36426, occasional); Takayasu arteritis (ORPHA:3287, occasional)
- HLA-DPB1: Chronic beryllium disease (ORPHA:133, frequent)
- HLA-DRB1: Sarcoidosis (ORPHA:797, frequent); Autoimmune pulmonary alveolar proteinosis (ORPHA:747, frequent); sarcoidosis (OMIM:181000); 1 more
- HNRNPA1: Amyotrophic lateral sclerosis (ORPHA:803, frequent)
- IKZF1 (IKAROS family zinc finger 1): Stevens-Johnson syndrome (ORPHA:36426, occasional)
- IL12B: Takayasu arteritis (ORPHA:3287, occasional)
- IPO8: VISS syndrome (OMIM:619472, 1/9)
- IRAK1: Pediatric systemic lupus erythematosus (ORPHA:93552, occasional)
- IRF5: Diffuse cutaneous systemic sclerosis (ORPHA:220393, very frequent)
- ISCU: hereditary myopathy with lactic acidosis due to ISCU deficiency (OMIM:255125)
- JPH2: hypertrophic cardiomyopathy 17 (OMIM:613873, 3/3)
- KCNA5: Hereditary atrial fibrillation (ORPHA:334, frequent)
- KCNE1: Hereditary atrial fibrillation (ORPHA:334, frequent)
- KCNE2: Hereditary atrial fibrillation (ORPHA:334, frequent)
- KCNJ2: Hereditary atrial fibrillation (ORPHA:334, frequent)
- KCNJ3: Hereditary atrial fibrillation (ORPHA:334, frequent)
- KCNJ5: Hereditary atrial fibrillation (ORPHA:334, frequent)
- KCNJ6: Keppen-Lubinsky syndrome (ORPHA:435628, frequent)
- KCNQ1: Hereditary atrial fibrillation (ORPHA:334, frequent)
- KIF20A: Familial isolated restrictive cardiomyopathy (ORPHA:75249, occasional)
- KIT: Cutaneous mastocytoma (ORPHA:79455, occasional)
- KLHL24: cardiomyopathy, familial hypertrophic, 29, with polyglucosan bodies (OMIM:620236, 5/7)
- LAMA3: Severe generalized junctional epidermolysis bullosa (ORPHA:79404, frequent)
- LAMB3: Severe generalized junctional epidermolysis bullosa (ORPHA:79404, frequent)
- LAMC2: Severe generalized junctional epidermolysis bullosa (ORPHA:79404, frequent)
- LAMP2: Danon disease (ORPHA:34587, frequent)
- LDB3: cardiomyopathy, dilated, 2l (OMIM:621237, 1/1)
- LDLR: Homozygous familial hypercholesterolemia (ORPHA:391665, frequent)
- LDLRAP1: Homozygous familial hypercholesterolemia (ORPHA:391665, frequent)
- LRP12 (LDL receptor related protein 12): Amyotrophic lateral sclerosis (ORPHA:803, frequent)
- LRP5: Isolated polycystic liver disease (ORPHA:2924, occasional)
- LTBP3: geleophysic dysplasia 3 (OMIM:617809)
- MARS1 (methionyl-tRNA synthetase 1): severe early-onset pulmonary alveolar proteinosis due to MARS deficiency (OMIM:615486, 28/29)
- MATR3: Amyotrophic lateral sclerosis (ORPHA:803, frequent)
- MGME1: Progressive external ophthalmoplegia-myopathy-emaciation syndrome (ORPHA:352447, frequent); mitochondrial DNA depletion syndrome 11 (OMIM:615084)
- MLX: Takayasu arteritis (ORPHA:3287, occasional)
- MRPL3: combined oxidative phosphorylation defect type 9 (OMIM:614582, 1/4)
- MT-ATP6: Mitochondrial DNA-associated Leigh syndrome (ORPHA:255210, occasional)
- MT-ND1: Mitochondrial DNA-associated Leigh syndrome (ORPHA:255210, occasional)
- MT-ND2: Mitochondrial DNA-associated Leigh syndrome (ORPHA:255210, occasional)
- MT-ND3: Mitochondrial DNA-associated Leigh syndrome (ORPHA:255210, occasional)
- MT-ND4: Mitochondrial DNA-associated Leigh syndrome (ORPHA:255210, occasional)
- MT-ND5: Mitochondrial DNA-associated Leigh syndrome (ORPHA:255210, occasional)
- MT-ND6: Mitochondrial DNA-associated Leigh syndrome (ORPHA:255210, occasional)
- MT-TK: Mitochondrial DNA-associated Leigh syndrome (ORPHA:255210, occasional); Mitochondrial DNA-related cardiomyopathy and hearing loss (ORPHA:1349, frequent)
- MT-TL1 (mitochondrially encoded tRNA leucine 1 (UUA/G)): Mitochondrial DNA-associated Leigh syndrome (ORPHA:255210, occasional)
- MT-TV: Mitochondrial DNA-associated Leigh syndrome (ORPHA:255210, occasional)
- MT-TW: Mitochondrial DNA-associated Leigh syndrome (ORPHA:255210, occasional)
- MUC5B: interstitial lung disease 2 (OMIM:178500)
- MYBPC3: hypertrophic cardiomyopathy 4 (OMIM:115197)
- MYH6: Atrial septal defect, ostium secundum type (ORPHA:99103, occasional)
- MYH7: Ebstein malformation of the tricuspid valve (ORPHA:1880, occasional)
- MYL2: hypertrophic cardiomyopathy 10 (OMIM:608758, 1/7)
- MYL4: Hereditary atrial fibrillation (ORPHA:334, frequent)
- MYOZ2: hypertrophic cardiomyopathy 16 (OMIM:613838, 1/8)
- MYPN: Familial isolated restrictive cardiomyopathy (ORPHA:75249, occasional)
- MYZAP: cardiomyopathy, dilated, 2K (OMIM:620894, 1/1)
- NDUFB11: Microphthalmia with linear skin defects syndrome (ORPHA:2556, occasional)
- NEFH: Amyotrophic lateral sclerosis (ORPHA:803, frequent)
- NEK1: Amyotrophic lateral sclerosis (ORPHA:803, frequent)
- NKX2-5 (NK2 homeobox 5): Hereditary atrial fibrillation (ORPHA:334, frequent); Hereditary progressive cardiac conduction defect (ORPHA:871, frequent); Atrial septal defect, ostium secundum type (ORPHA:99103, occasional)
- NKX2-6: Hereditary atrial fibrillation (ORPHA:334, frequent)
- NOD2 (nucleotide binding oligomerization domain containing 2): Blau syndrome (ORPHA:90340, occasional)
- NPPA: atrial standstill 2 (OMIM:615745); Hereditary atrial fibrillation (ORPHA:334, frequent); Isolated atrial standstill (ORPHA:1344, frequent)
- NUP155: Hereditary atrial fibrillation (ORPHA:334, frequent)
- OPA1: mitochondrial DNA depletion syndrome 14 (OMIM:621481, 1/1)
- OPTN: Amyotrophic lateral sclerosis (ORPHA:803, frequent)
- ORC1: Ear-patella-short stature syndrome (ORPHA:2554, frequent)
- ORC4: Ear-patella-short stature syndrome (ORPHA:2554, frequent)
- ORC6: Ear-patella-short stature syndrome (ORPHA:2554, frequent); Meier-Gorlin syndrome 3 (OMIM:613803)
- PCSK9: Homozygous familial hypercholesterolemia (ORPHA:391665, frequent)
- PFN1: Amyotrophic lateral sclerosis (ORPHA:803, frequent)
- PGM1: PGM1-congenital disorder of glycosylation (OMIM:614921, 1/2)
- PIGA: Paroxysmal nocturnal hemoglobinuria (ORPHA:447, frequent)
- PIGT: Paroxysmal Nocturnal Hemoglobinuria 2 (OMIM:615399, 1/1)
- PITX2: Hereditary atrial fibrillation (ORPHA:334, frequent)
- PKP2 (plakophilin 2): arrhythmogenic right ventricular dysplasia 9 (OMIM:609040, 3/25)
- PNKD: Paroxysmal non-kinesigenic dyskinesia (ORPHA:98810, occasional)
- PNPLA2 (patatin like domain 2, triacylglycerol lipase): Primary triglyceride deposit cardiomyovasculopathy (ORPHA:565612, frequent)
- POMT1: POMT1-related limb-girdle muscular dystrophy R11 (ORPHA:86812, occasional)
- POT1 (protection of telomeres 1): pulmonary fibrosis and/or bone marrow failure syndrome, telomere-related, 8 (OMIM:620367, 2/2)
- POU6F2: Nephroblastoma (ORPHA:654, very rare)
- PRKAR1A: Carney complex, type 1 (OMIM:160980, 1/1)
- PRKCSH: Isolated polycystic liver disease (ORPHA:2924, occasional); polycystic liver disease 1 (OMIM:174050)
- PRPH: Amyotrophic lateral sclerosis (ORPHA:803, frequent)
- PRRT2: Paroxysmal non-kinesigenic dyskinesia (ORPHA:98810, occasional)
- REST: Nephroblastoma (ORPHA:654, very rare)
- RFC4 (replication factor C subunit 4): Morimoto-Ryu-Malicdan neuromuscular syndrome (OMIM:621010, 2/6)
- RNU4ATAC: Microcephalic osteodysplastic primordial dwarfism types I and III (ORPHA:2636, very frequent)
- SAT1: Pediatric systemic lupus erythematosus (ORPHA:93552, occasional)
- SCN1B: Hereditary atrial fibrillation (ORPHA:334, frequent); Hereditary progressive cardiac conduction defect (ORPHA:871, frequent)
- SCN2B: Hereditary atrial fibrillation (ORPHA:334, frequent)
- SCN3B (sodium voltage-gated channel beta subunit 3): Hereditary atrial fibrillation (ORPHA:334, frequent)
- SCN4A: Myotonia permanens (ORPHA:99735, occasional); hypokalemic periodic paralysis, type 2 (OMIM:613345, 1/1)
- SCN4B: Hereditary atrial fibrillation (ORPHA:334, frequent)
- SCN5A: Hereditary atrial fibrillation (ORPHA:334, frequent); Isolated atrial standstill (ORPHA:1344, frequent); progressive familial heart block, type 1A (OMIM:113900); 1 more
- SCNN1A: Idiopathic bronchiectasis (ORPHA:60033, frequent)
- SCNN1B: Idiopathic bronchiectasis (ORPHA:60033, frequent)
- SCNN1G: Idiopathic bronchiectasis (ORPHA:60033, frequent)
- SCO2: cardioencephalomyopathy, fatal infantile, due to cytochrome c oxidase deficiency 1 (OMIM:604377, 1/1)
- SEC63 (SEC63 protein translocation regulator): Isolated polycystic liver disease (ORPHA:2924, occasional)
- SERPINA1: alpha 1-antitrypsin deficiency (OMIM:613490, 29/130)
- SERPING1: Hereditary angioedema type 1 (ORPHA:100050, frequent)
- SFTPA1: interstitial lung disease 1 (OMIM:619611, 4/4)
- SFTPA2: interstitial lung disease 2 (OMIM:178500)
- SFTPB: surfactant metabolism dysfunction, pulmonary, 1 (OMIM:265120)
- SFTPC (surfactant protein C): interstitial lung disease 2 (OMIM:178500); surfactant metabolism dysfunction, pulmonary, 2 (OMIM:610913, 9/14)
- SLC25A1: D,L-2-hydroxyglutaric aciduria (OMIM:615182)
- SLC25A4: mitochondrial DNA depletion syndrome 12B (cardiomyopathic type), autosomal recessive (OMIM:615418, 1/1)
- SLC2A10: Arterial tortuosity syndrome (ORPHA:3342, occasional)
- SLC34A2: Pulmonary alveolar microlithiasis (ORPHA:60025, frequent)
- SLC52A3: Brown-Vialetto-van Laere syndrome 1 (OMIM:211530)
- SMARCAL1: Schimke immuno-osseous dysplasia (OMIM:242900, 1/2)
- SMC5: Atelis syndrome 2 (OMIM:620185, 1/4)
- SMPD1: Niemann-Pick disease type B (OMIM:607616)
- SOD1: Amyotrophic lateral sclerosis (ORPHA:803, frequent)
- SPINK5: Netherton syndrome (OMIM:256500, 1/1)
- SPP1: Pediatric systemic lupus erythematosus (ORPHA:93552, occasional)
- SQSTM1: Amyotrophic lateral sclerosis (ORPHA:803, frequent)
- STAT4: Pediatric systemic lupus erythematosus (ORPHA:93552, occasional)
- STX16: Pseudohypoparathyroidism type 1B (ORPHA:94089, occasional)
- TAF15: Amyotrophic lateral sclerosis (ORPHA:803, frequent)
- TARDBP: Amyotrophic lateral sclerosis (ORPHA:803, frequent)
- TBK1: Amyotrophic lateral sclerosis (ORPHA:803, frequent)
- TBX20: Atrial septal defect, ostium secundum type (ORPHA:99103, occasional)
- TBX4: 17q23.1q23.2 microdeletion syndrome (ORPHA:261279, occasional)
- TERC: interstitial lung disease 2 (OMIM:178500); dyskeratosis congenita, autosomal dominant 1 (OMIM:127550, 1/12)
- TERT: interstitial lung disease 2 (OMIM:178500); pulmonary fibrosis and/or bone marrow failure, Telomere-related, 1 (OMIM:614742, 51/51); dyskeratosis congenita, autosomal dominant 1 (OMIM:127550, 1/12)
- TET2: Myelodysplastic neoplasm with low blasts (ORPHA:98826, occasional)
- TFG (trafficking from ER to golgi regulator): Hereditary motor and sensory neuropathy, Okinawa type (ORPHA:90117, occasional)
- TINF2 (TERF1 interacting nuclear factor 2): dyskeratosis congenita, autosomal dominant 1 (OMIM:127550, 1/12)
- TLL1: Atrial septal defect, ostium primum type (ORPHA:99106, occasional); Atrial septal defect, ostium secundum type (ORPHA:99103, occasional)
- TMEM126B: mitochondrial complex I deficiency, nuclear type 29 (OMIM:618250, 1/3)
- TNNC1: hypertrophic cardiomyopathy 13 (OMIM:613243, 1/4)
- TNNI3: Familial isolated restrictive cardiomyopathy (ORPHA:75249, occasional)
- TNNT2: hypertrophic cardiomyopathy 2 (OMIM:115195, 2/7); Familial isolated restrictive cardiomyopathy (ORPHA:75249, occasional)
- TREM2: Amyotrophic lateral sclerosis (ORPHA:803, frequent)
- TRIM28: Nephroblastoma (ORPHA:654, very rare)
- TRIM63: hypertrophic cardiomyopathy 31 (OMIM:621270, 4/21)
- TRIP13: Nephroblastoma (ORPHA:654, very rare)
- TRMT5: combined oxidative phosphorylation defect type 26 (OMIM:616539, 1/2)
- TRPM4: Hereditary progressive cardiac conduction defect (ORPHA:871, frequent)
- TSC1: Lymphangioleiomyomatosis (ORPHA:538, very frequent)
- TSC2: Lymphangioleiomyomatosis (ORPHA:538, very frequent)
- TSFM: fatal mitochondrial disease due to combined oxidative phosphorylation defect type 3 (OMIM:610505, 1/2)
- TTN: Hereditary myopathy with early respiratory failure (ORPHA:178464, frequent); Hereditary atrial fibrillation (ORPHA:334, frequent)
- UBE3B: Oculocerebrofacial syndrome, Kaufman type (ORPHA:2707, very frequent)
- UBQLN2: Amyotrophic lateral sclerosis (ORPHA:803, frequent)
- UNC13A: Amyotrophic lateral sclerosis (ORPHA:803, frequent)
- VAPB: Amyotrophic lateral sclerosis (ORPHA:803, frequent)
- VCP: Amyotrophic lateral sclerosis (ORPHA:803, frequent); Autosomal dominant Charcot-Marie-Tooth disease type 2Y (ORPHA:435387, occasional)
- WAS: Wiskott-Aldrich syndrome (ORPHA:906, frequent)
- WT1: Nephroblastoma (ORPHA:654, very rare)

Genes in whose patients this phenotype was looked for and not seen (1):
- B2M (beta-2-microglobulin): (OMIM:620659, 0/1)

Further genes annotated to more specific terms (293):
ABCC6, ACADM, ACADS, ACADVL, ACTA1, ACTA2, ACTN2, ADAMTS13, ADCY6, ADNP, AIFM1, AK2, ALG12, ALK, ALMS1, ANKRD1, ASAH1, ATP11A, ATP1A2, ATP1A3, ATP5F1A, ATP5F1D, ATP5F1E, ATP5MK, ATP5PO,
ATP6V1B2, ATPAF2, B3GALT6, BAG3, BAG5, BCOR, BMPER, BOLA3, BTD, CACNA1A, CAP2, CHAT, CHRNE, CLCNKB, CLPB, CNTNAP1, COA8, COL13A1, COL25A1, COL2A1, COLQ, COQ7, COX10, COX15, COX6B1,
CREBBP, CRYAB, CSF2RA, CSRP3, CYB5A, CYB5R3, DES, DHX16, DMD, DMPK, DMRT2, DNAAF3, DNAJC21, DNM1L, DOLK, DONSON, DPM1, DPM2, DPP9, DSP, DST, DYNC2LI1, EDA, EDN1, EFEMP2,
EFTUD2, EMILIN1, ENPP1, EOMES, EP300, EPHB4, ERF, ERGIC1, ETFA, ETFB, ETFDH, FAM13A, FASTKD2, FBN1, FGF4, FGFR1, FGFR2, FGFR3, FHL2, FIP1L1, FKTN, FOXE3, FOXF1, FOXP3, GALC,
GATAD1, GET3, GNAI3, GOSR2, GTPBP3, GYG1, GYS1, HACE1, HAND2, HEY2, HLCS, HMGCR, IDH1, IFIH1, IFNG, IFT52, IFT81, IL1RN, IL6ST, IRF2BP2, ITGA3, JAK2, JKAMP, KAT6A, KATNB1,
KCNA1, KDM6B, KLHL40, KLHL41, KLHL7, KRT16, KRT17, KRT6A, KRT6B, LAMA4, LAMB2, LGI4, LIFR, LIN28B, LMNA, LMO1, LMOD2, LMOD3, LONP1, LOX, LSM7, LYRM4, MAPT, MAT2A, MEGF10,
MFAP5, MGAT2, MMAA, MMAB, MMACHC, MMUT, MOGS, MPC1, MPV17, MT-ATP8, MT-TE, MT-TL2, MT-TN, MT-TS1, MTM1, MTR, MYCN, MYH11, MYL3, MYLK, MYT1L, NABP1, NAGS, NDE1, NDUFA8,
NEB, NEMF, NEXN, NGLY1, NKX2-1, NPM1, NRAP, NUMA1, NUP214, OTULIN, OTX2, PARN, PHOX2B, PIEZO2, PLCB4, PLEC, PLN, PML, PMM2, POLG, POLG2, PPCS, PPFIA3, PPP1R21, PRDM16,
PRKAG2, PRKG1, PRRX1, PSAP, PSEN1, PSEN2, PSKH1, PUF60, PURA, PYGM, RAF1, RAP1GDS1, RARA, RBM20, REEP1, RELN, RHOBTB2, RNF13, RNU5B-1, RPL3L, RPS26, RPS28, RRM2B, RTEL1, RUNX2,
SBDS, SCN2A, SCO1, SCYL2, SDCCAG8, SDHA, SERPINH1, SETBP1, SGCD, SH2B3, SIK1, SLC12A3, SLC1A3, SLC22A5, SLC25A3, SLC2A1, SLC31A1, SLC35A1, SMAD2, SMAD3, SMAD4, SNRPN, SOX17, SOX9, SPOUT1,
SRP54, SSR4, STAT3, STAT5B, STN1, STT3B, SUCLG1, SURF1, TACO1, TAF1A, TAFAZZIN, TBC1D24, TBL1XR1, TCAP, TFAM, TGFB2, TGFB3, TGFBR1, TGFBR2, THSD4, TMPO, TP73, TPI1, TPM1, TRAK1,
TRIP11, TRMU, TRPV6, TUBB4A, TWNK, TXNRD2, UBA1, USP9X, VCL, VEZF1, VPS33A, WDR45B, XPNPEP2, YARS2, ZBTB16, ZFPM2, ZIC3, ZMPSTE24

Phenotype: Dyspnea
Difficult or labored breathing. Dyspnea is a subjective feeling only the patient can rate, e.g., on a Borg scale.
Identifier: HP:0002094
Synonyms: Abnormal breathing; Breathing difficulty; Difficult to breathe; Difficulty breathing; Dyspnoea; Shortness of breath
Parent terms: is a Abnormal pattern of respiration
Child terms with annotated genes: Respiratory distress (248); Exertional dyspnea (147); Paroxysmal dyspnea (21); Orthopnea (95)
